Compound: WAY-321344
Species: Homo sapiens
Database: Probes & Drugs

Targets (5):
- SMN1 (survival of motor neuron 1, telomeric): biochemical pActivity 4.8
- ALDH1A1 (aldehyde dehydrogenase 1 family member A1): biochemical pActivity 4.6
- NPC1 (NPC intracellular cholesterol transporter 1): biochemical pActivity 5.4
- KDM4E (lysine demethylase 4E): biochemical pActivity 4.45
- RAB9A (RAB9A, member RAS oncogene family): biochemical pActivity 5.5
